dihydropyrimidinase activity
Danio rerio, Gene Ontology annotations

Catalysis of the reaction: 5,6-dihydrouracil + H2O = 3-ureidopropionate.

Identifier: GO:0004157
Parent terms: is a hydrolase activity, acting on carbon-nitrogen (but not peptide) bonds, in cyclic amides
Aspect: molecular function
Evidence codes: IBA biological aspect of ancestor

Shown not to apply (5):
- crmp1 (collapsin response mediator protein 1): enables, IBA
- dpysl2a (dihydropyrimidinase like 2a): enables, IBA
- dpysl2b (dihydropyrimidinase like 2b): enables, IBA
- dpysl3 (dihydropyrimidinase like 3): enables, IBA
- dpysl4 (dihydropyrimidinase like 4): enables, IBA
